Gene list: hsa-miR-4781-3p
Species: Homo sapiens
Database: Harmonizome dataset TargetScan Predicted Conserved microRNA Targets
Link: http://www.targetscan.org/cgi-bin/targetscan/vert_70/targetscan.cgi?mirg=hsa-miR-4781-3p
Set type: microRNA
Association: target gene-microRNA associations predicted using conserved miRNA seed sequences
Measurement: association by computational motif search

Genes (128):
- RND3 (Rho family GTPase 3)
- EFHC2 (EF-hand domain containing 2)
- EEF2K (eukaryotic elongation factor 2 kinase)
- TEAD1 (TEA domain transcription factor 1)
- HILPDA (hypoxia inducible lipid droplet associated)
- LAMP5 (lysosome associated membrane protein 5)
- OSBPL6 (oxysterol binding protein like 6)
- NSD2 (nuclear receptor binding SET domain protein 2)
- TNIK (TRAF2 and NCK interacting kinase)
- USP54 (ubiquitin specific peptidase 54)
- RAB5B (RAB5B, member RAS oncogene family)
- DNAJC8 (DnaJ heat shock protein family (Hsp40) member C8)
- CEP170 (centrosomal protein 170)
- ATXN3 (ataxin 3)
- SNX9 (sorting nexin 9)
- ING3 (inhibitor of growth family member 3)
- WASF2 (WASP family member 2)
- RALGPS2 (Ral GEF with PH domain and SH3 binding motif 2)
- DYRK2 (dual specificity tyrosine phosphorylation regulated kinase 2)
- PFN2 (profilin 2)
- TRPS1 (transcriptional repressor GATA binding 1)
- THAP2 (THAP domain containing 2)
- ZNRF3 (zinc and ring finger 3)
- LRRC8C (leucine rich repeat containing 8 VRAC subunit C)
- DCUN1D1 (defective in cullin neddylation 1 domain containing 1)
- SEC62 (SEC62 preprotein translocation factor)
- SLC38A1 (solute carrier family 38 member 1)
- ADNP (activity dependent neuroprotector homeobox)
- NRSN1 (neurensin 1)
- ATG14 (autophagy related 14)
- MYO5C (myosin VC)
- SET (SET nuclear proto-oncogene)
- MAP3K20 (mitogen-activated protein kinase kinase kinase 20)
- PPP3R1 (protein phosphatase 3 regulatory subunit B, alpha)
- TOP1 (DNA topoisomerase I)
- EGR3 (early growth response 3)
- PPP1R9A (protein phosphatase 1 regulatory subunit 9A)
- EXOC5 (exocyst complex component 5)
- SLC36A3 (solute carrier family 36 member 3)
- SLC24A2 (solute carrier family 24 member 2)
- HNRNPK (heterogeneous nuclear ribonucleoprotein K)
- MICOS10 (mitochondrial contact site and cristae organizing system subunit 10)
- SCN3B (sodium voltage-gated channel beta subunit 3)
- AFF3 (ALF transcription elongation factor 3)
- DUS4L (dihydrouridine synthase 4 like)
- SVEP1 (sushi, von Willebrand factor type A, EGF and pentraxin domain containing 1)
- RPS6KA3 (ribosomal protein S6 kinase A3)
- UNC5C (unc-5 netrin receptor C)
- KLF12 (KLF transcription factor 12)
- SPCS3 (signal peptidase complex subunit 3)
- OGT (O-linked N-acetylglucosamine (GlcNAc) transferase)
- UBE2D2 (ubiquitin conjugating enzyme E2 D2)
- GPBP1 (GC-rich promoter binding protein 1)
- BACH2 (BACH transcriptional regulator 2)
- PANK3 (pantothenate kinase 3)
- GPR155 (G protein-coupled receptor 155)
- SPRY2 (sprouty RTK signaling antagonist 2)
- LRP6 (LDL receptor related protein 6)
- PHF20 (PHD finger protein 20)
- SLC39A10 (solute carrier family 39 member 10)
- KIF24 (kinesin family member 24)
- SHISA6 (shisa family member 6)
- RYBP (RING1 and YY1 binding protein)
- NEUROD1 (neuronal differentiation 1)
- RLIM (ring finger protein, LIM domain interacting)
- PDK1 (pyruvate dehydrogenase kinase 1)
- AZIN2 (antizyme inhibitor 2)
- CCSER2 (coiled-coil serine rich protein 2)
- NR4A2 (nuclear receptor subfamily 4 group A member 2)
- TMPRSS11BNL (TMPRSS11B N-terminal like (pseudogene))
- CCDC136 (coiled-coil domain containing 136)
- PPM1D (protein phosphatase, Mg2+/Mn2+ dependent 1D)
- TULP4 (TUB like protein 4)
- RIC3 (RIC3 acetylcholine receptor chaperone)
- INTS6 (integrator complex subunit 6)
- ETV1 (ETS variant transcription factor 1)
- POLR2C (RNA polymerase II subunit C)
- DMD (dystrophin)
- WNT5A (Wnt family member 5A)
- SPTSSA (serine palmitoyltransferase small subunit A)
- HAPSTR1 (HUWE1 associated protein modifying stress responses)
- SLU7 (spliceosome associated SLU7)
- MAP1A (microtubule associated protein 1A)
- MEF2C (myocyte enhancer factor 2C)
- STX1B (syntaxin 1B)
- LNX2 (ligand of numb-protein X 2)
- JPT2 (Jupiter microtubule associated homolog 2)
- CRTAP (cartilage associated protein)
- MNMIP1 (manchette microtubule inner protein 1)
- GABBR2 (gamma-aminobutyric acid type B receptor subunit 2)
- LRP8 (LDL receptor related protein 8)
- KCTD9 (potassium channel tetramerization domain containing 9)
- CNTNAP2 (contactin associated protein 2)
- SEPHS1 (selenophosphate synthetase 1)
- ZKSCAN1 (zinc finger with KRAB and SCAN domains 1)
- PSMF1 (proteasome inhibitor subunit 1)
- CELSR2 (cadherin EGF LAG seven-pass G-type receptor 2)
- ATP1B3 (ATPase Na+/K+ transporting subunit beta 3)
- ANKS1A (ankyrin repeat and sterile alpha motif domain containing 1A)
- KCNIP3 (potassium voltage-gated channel interacting protein 3)
- COL5A2 (collagen type V alpha 2 chain)
- PTGR3 (prostaglandin reductase 3)
- ZSWIM6 (zinc finger SWIM-type containing 6)
- FBXL20 (F-box and leucine rich repeat protein 20)
- ZFAND5 (zinc finger AN1-type containing 5)
- TBL1XR1 (TBL1X/Y related 1)
- YIPF6 (Yip1 domain family member 6)
- PHIP (PHIP subunit of CUL4-Ring ligase complex)
- GABRA4 (gamma-aminobutyric acid type A receptor subunit alpha4)
- MAP3K13 (mitogen-activated protein kinase kinase kinase 13)
- GAB1 (GRB2 associated binding protein 1)
- ATP2A2 (ATPase sarcoplasmic/endoplasmic reticulum Ca2+ transporting 2)
- TMEM242 (transmembrane protein 242)
- SNPH (syntaphilin)
- DDHD1 (DDHD domain containing 1)
- XYLT1 (xylosyltransferase 1)
- PRRG1 (proline rich and Gla domain 1)
- BNC2 (basonuclin zinc finger protein 2)
- PTPN14 (protein tyrosine phosphatase non-receptor type 14)
- PCDH19 (protocadherin 19)
- GABRB2 (gamma-aminobutyric acid type A receptor subunit beta2)
- HAPLN4 (hyaluronan and proteoglycan link protein 4)
- ENAH (ENAH actin regulator)
- RORA (RAR related orphan receptor A)
- FAM227A (family with sequence similarity 227 member A)
- TNFSF15 (TNF superfamily member 15)
- ELFN2 (extracellular leucine rich repeat and fibronectin type III domain containing 2)
- DDX6 (DEAD-box helicase 6)
